Phenotype: Blepharospasm
Organism: Homo sapiens
Source: Human Phenotype Ontology gene annotations
A focal dystonia that affects the muscles of the eyelids and brow, associated with involuntary recurrent spasm of both eyelids.
Identifier: HP:0000643
Synonyms: Eyelid spasm; Eyelid twitching; Involuntary closure of eyelid; Spontaneous closure of eyelid
Parent terms: is a Craniofacial dystonia; is a Abnormal eyelid physiology

Genes with this phenotype in their diseases (42):
- HPCA (hippocalcin): Primary dystonia, DYT2 type (ORPHA:99657, frequent); torsion dystonia 2 (OMIM:224500, 2/4)
- VPS13A (vacuolar protein sorting 13 homolog A): Choreoacanthocytosis (ORPHA:2388, occasional)
- AARS1 (alanyl-tRNA synthetase 1): developmental and epileptic encephalopathy, 29 (OMIM:616339, 3/3)
- PANK2 (pantothenate kinase 2): pantothenate kinase-associated neurodegeneration (OMIM:234200)
- HSPG2 (heparan sulfate proteoglycan 2): Schwartz-Jampel syndrome (ORPHA:800, occasional)
- MAFB (MAF bZIP transcription factor B): Duane retraction syndrome (ORPHA:233, occasional)
- DCAF17 (DDB1 and CUL4 associated factor 17): Woodhouse-Sakati syndrome (OMIM:241080, 1/1)
- FGFR2 (fibroblast growth factor receptor 2): Saethre-Chotzen syndrome (ORPHA:794, frequent)
- STARD7 (StAR related lipid transfer domain containing 7): epilepsy, familial adult myoclonic, 2 (OMIM:607876)
- ATP13A2 (ATPase cation transporting 13A2): Kufor-Rakeb syndrome (ORPHA:306674, occasional)
- POLR1D (RNA polymerase I and III subunit D): Treacher-Collins syndrome (ORPHA:861, occasional)
- CPLX1 (complexin 1): Myoclonic epilepsy of infancy (ORPHA:86909, occasional)
- TWIST1 (twist family bHLH transcription factor 1): Saethre-Chotzen syndrome (ORPHA:794, frequent)
- DDC (dopa decarboxylase): aromatic L-amino acid decarboxylase deficiency (OMIM:608643, 5/11)
- DRD5 (dopamine receptor D5): Benign Essential Blepharospasm (OMIM:606798)
- TBC1D24 (TBC1 domain family member 24): Myoclonic epilepsy of infancy (ORPHA:86909, occasional)
- KCTD17 (potassium channel tetramerization domain containing 17): myoclonic dystonia 26 (OMIM:616398, 3/8)
- CP (ceruloplasmin): aceruloplasminemia (OMIM:604290); Aceruloplasminemia (ORPHA:48818, occasional)
- MECR (mitochondrial trans-2-enoyl-CoA reductase): dystonia, childhood-onset, with optic atrophy and basal ganglia abnormalities (OMIM:617282, 1/7)
- CACNA1A (calcium voltage-gated channel subunit alpha1 A): Spinocerebellar ataxia type 6 (ORPHA:98758, occasional)
- TBP (TATA-box binding protein): Spinocerebellar ataxia type 17 (ORPHA:98759, frequent)
- TAF1 (TATA-box binding protein associated factor 1): X-linked dystonia-parkinsonism (ORPHA:53351, frequent)
- CHN1 (chimerin 1): Duane retraction syndrome (ORPHA:233, occasional)
- ATN1 (atrophin 1): Dentatorubral pallidoluysian atrophy (ORPHA:101, occasional)
- FTL (ferritin light chain): neuroferritinopathy (OMIM:606159); Neuroferritinopathy (ORPHA:157846, occasional)
- TUBB4A (tubulin beta 4A class IVa): Primary dystonia, DYT4 type (ORPHA:98805, occasional)
- POLR1B (RNA polymerase I subunit B): Treacher-Collins syndrome (ORPHA:861, occasional)
- SCN8A (sodium voltage-gated channel alpha subunit 8): Myoclonic epilepsy of infancy (ORPHA:86909, occasional)
- TCOF1 (treacle ribosome biogenesis factor 1): Treacher-Collins syndrome (ORPHA:861, occasional)
- MYOC (myocilin): Congenital glaucoma (ORPHA:98976, frequent)
- CYP1B1 (cytochrome P450 family 1 subfamily B member 1): Congenital glaucoma (ORPHA:98976, frequent)
- TACSTD2 (tumor associated calcium signal transducer 2): Gelatinous drop-like corneal dystrophy (ORPHA:98957, frequent)
- LTBP2 (latent transforming growth factor beta binding protein 2): Congenital glaucoma (ORPHA:98976, frequent)
- SALL4 (spalt like transcription factor 4): Duane retraction syndrome (ORPHA:233, occasional)
- TOR1A (torsin family 1 member A): early-onset generalized limb-onset dystonia (OMIM:128100)
- POLR1C (RNA polymerase I and III subunit C): Treacher-Collins syndrome (ORPHA:861, occasional)
- ANO3 (anoctamin 3): dystonia 24 (OMIM:615034, 1/8); Cranio-cervical dystonia with laryngeal and upper-limb involvement (ORPHA:420485, frequent)
- THAP1 (THAP domain containing 1): Primary dystonia, DYT6 type (ORPHA:98806, occasional)
- PARK7 (Parkinsonism associated deglycase): autosomal recessive early-onset Parkinson disease 7 (OMIM:606324, 1/4)
- TEK (TEK receptor tyrosine kinase): Congenital glaucoma (ORPHA:98976, frequent)
- FGFR3 (fibroblast growth factor receptor 3): Saethre-Chotzen syndrome (ORPHA:794, frequent)
- MAPT (microtubule associated protein tau): Classic progressive supranuclear palsy syndrome (ORPHA:240071, frequent); Progressive supranuclear palsy-pure akinesia with gait freezing syndrome (ORPHA:240094, very rare)
